# IRX4 (iroquois homeobox 4)

Organism: Homo sapiens
Source: ChEA3 tissue library, breast
Content: genes co-expressed with the factor in samples of this tissue

Co-expressed genes (300):
GJB5, ITGB4, KRT17, SFN, MICALL1, PPP1R14C, KRT5, MMP28, TINAGL1, KRT14, KRT6B, C22orf23, KRT16, TMEM102, EFNB1, CLTB, PKP3, TRIM29, NTF4, RTKN, LAMB3, SDC1, CDH3, SOX15, SERPINB5,
SLC2A9, FBXO2, BNC1, GPR87, KRT6A, THSD1, RNASE7, CALML3, DMKN, PDLIM4, ANXA8L1, ANXA8, IGFL3, TMEM256-PLSCR3, COL4A6, ARHGEF4, FSCN1, C1orf116, DUSP7, PLCH2, COL17A1, RPS6KA1, ZBED2, RAET1G, PERP,
KCTD11, DSG3, RAB7B, ELOVL4, IRF6, LIMK2, HAS3, LAD1, AREG, TNS4, SACK1G, LGALS7B, CARD18, PNLIPRP3, JAG2, CARD10, FGFBP1, P3H2, SMOC1, SLC6A15, C1orf74, CTB-60B18.23, ARSI, COL7A1, DSC3,
PYGB, GALNT18, SERINC2, CCDC8, IVL, PLEK2, GPR153, ETHE1, NCLN, MVD, IFFO2, FERMT1, AVPI1, IL20RB, CCNA1, NECTIN1, HNRNPA1P33, FAT2, RTN4R, MARVELD1, SERPINB8, CLSTN1, TLCD3A, CLMB, TMEM79,
S100A2, TUBB6, SH3TC1, RASSF10, TSPO, LGALS7, GSTP1, NSG1, RHOD, PKP1, CD109, ADGRF4, CTSV, GJB3, FLRT3, GNA15, PLEKHG3, EFNB2, CNTN3, LSR, LAMC2, B3GNT8, FBLIM1, SPHK1, TMBIM1,
KCTD1, MSMO1, WNT9A, CLCA4, PLCB3, HRAS, HOMER3, LAMA3, LRRC8A, DCBLD1, TP63, NIPAL4, HTR7, GJB2, MPZL2, SLC20A2, ITGA6, BMP1, CLCA2, KLF5, PI4K2A, C6orf15, SLC16A1, DUOX1, C1QTNF12,
RGS20, SLC31A2, SLC6A11, CHST3, TBC1D2, KRT7, SLC20A1, CDH13, SH3BP1, EOGT, HES2, NDFIP2, AHNAK2, HOXA1, SLC35F3, LPCAT2, DGKA, SPRR1B, CBLC, CERS3, KLK8, ALS2CL, ITGB6, S100A16, KLK5,
RABGGTA, LRAT, UCN2, TENM2, ITGA3, TUSC3, KLK9, PPP1R13L, LIPK, RAB38, ATOSB, TNFRSF12A, CAPN1, CDA, SYT8, HSPA4L, MYO1E, PORCN, EXT2, VASP, MICAL2, S100A14, FBXO39, PAK6, ANXA3,
TGFA, CES2, RIPK4, TGM1, HPS6, ADTRP, PTGFRN, KIAA0930, MIA, FSTL3, SCPEP1, TM7SF3, UQCRC1, CDHR1, JOSD2, FDPS, OSBP2, CPA4, SLC2A1, RAET1L, NLRP3P1, LYPD3, TNFAIP1, GPC1, PRSS12,
IFNWP19, PGLYRP3, TSPAN1, IRX1, MMP10, ADGRA3, ARTN, PITPNM3, GM2A, KRT75, TRNP1, FST, AGTRAP, ADGRG1, CTSC, PLA2G4A, CBR1, TNFRSF10A, SIRPA, TNFSF9, FZD8, ACTN1, RNF145, TUBA4A, FAM110C,
HMGCR, PCDHGC3, SH2D5, SH3RF2, RPS6KA4, HR, SERPINB13, CTB-60B18.22, KRT6C, DLL1, PARD6G, SPINK6, LIMA1, GALNT3, CSTA, PTPRZ1, TMEM63B, TSLP, ROS1, TMEM117, SEMA4B, FURIN, HEPHL1, CWH43, SEMA3F,
LPAR3, ACOT7, DSE, GJB4, TNFRSF10D, LRIG3, ARRDC4, GALNT2, DAB2IP, MOB3B, F3, BICD2, DHRS1, HEPH, CTC-518B2.8, MBD1, FXYD3, CCDC9B, GLIPR1, SOWAHC, TENT5B, PHLDA3, DSC2, FHDC1, BCR
